Organism: Drosophila melanogaster
Source: Alliance of Genome Resources curated wild-type expression
Further genes annotated only to more specific terms: 317

Genes expressed here (1):
- Frmd5 (FERM domain containing): (third instar larval stage, in situ reporter) PMID:36206744

Structure: larval CNS neuron
Any neuron that has its soma in the late embryonic or larval central nervous system.
Identifier: FBbt:00059273
Synonyms: embryonic/larval central nervous system neuron; larval central nervous system neuron
Parent terms: is a larval neuron; is a CNS neuron
Child terms with annotated genes: SP1 neuron (6); RP2sib neuron (4); larval serotonergic VNC neuron (10); larval midline neuron (179); larval Dh44 neuron of ventral nerve cord (1); larval NPF-DL2 cell (1); larval NPF-SOG cell (1); larval TrpA1 BCM neuron (1); larval TrpA1 BCP neuron (1); larval TrpA1 BLA neuron (1); larval TrpA1 BLP neuron (2); larval TrpA1 VAL neuron (1); larval TrpA1 VAP neuron (1); larval serotonergic SE neuron (2); larval iag neuron (1); larval descending neuron (41); larval efferent neuron (141); larval interneuron (114); neurosecretory cell of larval brain (59); larval Va neurosecretory neuron (6); larval dMP2 Ilp7 neuron (6); larval Tachykinin neuron of the central nervous system (2); larval Leucokinin neuron of the central nervous system (20); larval dopaminergic DM neuron (1); larval dopaminergic DL2 neuron (2); larval dopaminergic SM1 neuron (2); larval Hugin neuron (5); larval serotonergic IP neuron (1); larval serotonergic LP1 neuron (4); larval serotonergic SP1 neuron (2); larval serotonergic SP2 neuron (2); larval subesophageal CCAP neuron (1); larval thoracic CCAP neuron (2); larval abdominal CCAP neuron (7)
